Acid Reflux
Homo sapiens, Harmonizome dataset DisGeNET Gene-Phenotype Associations

Link: https://www.disgenet.org/browser/0/1/0/C4317146
Set type: phenotype
Association: gene-phenotype associations curated from genetic association studies
Measurement: genetic association by data aggregation from genome-wide association and other genetic association studies

Genes (48):
RPS6KA3 MECP2 CHAT ALG1 TMEM94 RAD21 SMC1A ABCC8 UBA5 ZNF292 IRAK1BP1 SCN8A FAM120AOS SLC35A2 SMARCB1 FOXG1 PPP3CA HDAC8 ALG8 ALG13 LAMA1 TBCK SRCAP H3-3A AUTS2
CLASP1 NOTCH2 ADNP AFG3L2 DEAF1 ASXL1 MTOR COL5A1 GATAD2B MIPEP DNAH11 UTP23 GRIN2B ANKRD11 ACTL6A PCGF2 KMT2A RHOBTB2 SLC20A2 NACC1 PHIP CHD7 TUBB6
